Organism: Homo sapiens
Source: ChIP-Atlas target genes
Method: ChIP-seq peaks within 5 kb of the transcription start site, averaged over public experiments; at most 1,000 genes are listed

Genes ranked by mean peak score (1000):
ECH1, PCMTD1, FRG2C, SLC9D1, DCUN1D2, LNPEP, TRIB1, DUX4, TPRG1L, HERC5, INTS1, FRG2, HIBADH, ENOX2, NKAP, FCHO2, ZNF282, BAHCC1, MTRNR2L1, ANK1, STX1A, RBFOX2, PELI2, SIRT4, TES,
DNAJB4, SLC45A4, LIFR, HACL1, BTD, MACC1, RALGDS, ECT2, ETV5, ARIH2, WDR48, SCN11A, GPBP1, TMEM167B, HIVEP1, SRPK1, DCAF8, MBTPS2, RCN1, RNF44, SQSTM1, RPS3A, CDHR2, COMMD10, TRAPPC3,
CXCL8, BCAS3, FOXP1, RNF103-CHMP3, RMND5A, ACSL1, CD109, NUDT4B, LEP, MAP7D1, ENO1, IRF2BP2, NKIRAS1, NR1D2, PHC2, RGS3, TMCO4, EVPL, TRIM34, TANK, CHI3L2, SF3A3, CBLL1, RNF227, PROC,
MTRNR2L2, MSH3, DHFR, MSH2, DUSP1, CAMLG, CCPG1, PIERCE2, PERM1, TNFAIP1, IFT20, TFAP4, ZBTB10, SLC29A1, COL23A1, BCAS1, MCM7, AP4M1, NUB1, CYB5R2, MAP3K13, FAM13A, MYMX, JADE2, AQP5,
RSPH14, EMC8, COX4I1, N4BP2, GSTP1, NFIX, TNPO1, RNF213, TM2D2, ADAM9, BFSP1, AKAP10, SLC26A11, SGSH, ZSWIM8, CHCHD1, TIMM13, TBL1X, STK16, GLB1L, SDHD, ATL2, ABCB1, EXOSC2, CDC25C,
MVB12A, BST2, KLF7, TAF4B, HIVEP2, BCL3, RNF2, AXDND1, SPART, ZNF665, ARRDC2, TUBA4B, TUBA4A, SMIM35, CEP135, TMEM69, GPBP1L1, OTUD1, C16orf89, LFNG, CFAP54, SBK3, DDIT4, MIS18BP1, SMCHD1,
ZBTB2, DUSP11, ARHGEF18, GTF2A1, ID1, RNF24, C2orf78, CEBPB, OLFML2A, TNRC18, FHAD1, SVIL, CRABP2, RGS2, LOC388282, TBC1D15, QSOX1, LOC100129484, YTHDC1, PRPF19, COLEC12, SOX12, BHLHE40, KLHL30, FDFT1,
TGIF1, SYNPO, MYPN, IRS2, CSGALNACT2, CDIPT, TDP1, EFCAB11, ANKRD40, PIK3CA, PAIP2B, TPD52, RXFP4, EAPP, SERTM1, IFNGR1, SLC2A5, MTRNR2L8, GHRL, SLC48A1, SERPIND1, ZMYND8, EZH1, ME1, FBXL18,
STRIP1, NPAS4, ZNF182, SPACA5B, SPACA5, ERLIN1, ARID5A, KLHL15, XRN1, GABPB2, QKI, CCDC9, HM13, MTIF3, MTHFS, GNA12, CTDSP2, SSBP1, CTTNBP2NL, PDGFB, GAS7, ID2, FOCAD, DST, CD55,
GFOD1, CDK12, WEE1, PSMD8, SELENOI, ADGRF3, PRKG2, CTDSP1, TCP11L2, ING2, ELK3, USP32, GADD45B, SGK3, FOS, UHRF2, TSEN54, CASKIN2, NOP14, GRK4, CITED2, PRKCD, ZNF318, SORT1, TET2,
NSD3, RIOX1, RASL11A, CSRNP1, TKT, GPR183, UBALD2, TBCC, BICRAL, IER3, PALLD, CARD16, VPS37C, LRRFIP1, NPC2, ISCA2, HAS1, WDR74, WLS, PSMD7, TMEM71, MPDU1, LOC100996842, CD68, KDM5B,
TMPRSS3, NADK, AGO1, ZNF700, CNOT3, HBP1, FOXB1, THOC5, SLC37A3, FLOT2, ID3, ERG, ODC1, EPC2, RGS11, PDIA2, ARHGDIG, TMEM8B, KLRC2, DEK, UBALD1, TCF12, ACYP2, GCNT1, RFFL,
FHIP2A, ATP6V0D2, IPMK, CISD1, ARHGAP21, DPEP3, ELF2, PHF3, TYRO3, KYNU, TALDO1, PSME4, EIF3A, FAM53C, SYBU, NDUFA6, FRAT1, SLC25A12, CCNG2, SLC25A45, RAB37, ITGB2, STAT6, SNX29, PHLPP1,
HACE1, THAP5, DNAJB9, MDFIC, HEXIM1, RIF1, FGD4, TEAD3, GABPA, CTSF, ATP5PF, UBL7, SOCS3, PC, HSD17B11, IL17F, CASP8, H2BC11, H2AC11, GABARAPL1, PER1, SLC44A1, MDM2, FRMD4A, ZNG1E,
MIDEAS, IQSEC3, PIM1, CLNS1A, CCDC200, IFI16, TAOK3, C4BPA, CHIC2, PLEKHM3, C11orf24, MAML3, LOC645177, LINC02909, ZNG1C, UBXN7, PNPLA7, MTHFD1L, MRPL41, PDE4D, DNMBP, SPDYE4, FAM107B, WDR45, TRMT61A,
PPP1CB, TNRC6B, ZNF763, CREBL2, RFX8, PRPH2, NSFL1C, APOL6, ABCC5, GPR146, RRM2B, CCDC78, DHX8, CMTM6, FCGR1A, DPAGT1, C2CD2L, SPATC1L, HIPK1, DCP1A, MMP20, LMO4, XKR7, TMEM205, RAB3D,
CCDC159, FLOT1, KCTD12, STK4, PIK3C2B, VPS37B, TMEM37, B4GALT2, ATP6V0B, NBR1, FGF1, PPARGC1A, TNFRSF6B, SCGB1C1, KANK1, ERCC1, BEGAIN, ING3, SUGT1, HAGHL, MFSD6, DAGLB, TMEM92, IL9R, PHLDA1,
SIGLECL1, IL19, IL10, SEMA4D, CNBP, LCP2, SERPINE1, BRAF, KIZ, SUCLG1, GYPC, WDSUB1, LRMDA, MRTFB, ARHGDIB, MT2A, ZC3H4, PRKAR1A, DPEP2, NFIB, BRD4, SLC11A2, RGPD2, RGPD1, ABCG1,
ARIH1, PPP1R14D, MCM3, MEF2C, NFE2L2, ZNG1F, P4HA3, GATA3, DEPTOR, CIMAP1A, SEC14L1, RAB4A, TFPI, IL6R, FTH1, PLCE1, GCLM, ANKRD1, LIMD2, ATOSA, TMEM175, GAK, DYSF, FCHSD2, FBL,
NEK7, ECE1, SCCPDH, FKBP5, FAM8A1, BAMBI, ZNF614, HDGFL2, FRMD8, IL7R, ENG, HEMGN, CFAP298-TCP10L, CFAP298, TSPAN5, LCORL, SNX31, KDM8, PDCD6, ZBTB38, PER2, TNFAIP8, RCC1, CCN1, CFAP20,
CDCA7, ESYT1, NIBAN2, MAK, SIDT1, RIN2, MAP1LC3B, FBXO31, CREB1, EFHC1, CASC3, TMPRSS4, CPA4, ATF3, ISG20, LLGL2, PCBP1, GALNT3, PCDH20, SYCE2, SULT2B1, FIS1, IL34, PRKAR2B, CHD8,
ITPRID2, EPS15, SOBP, REXO4, RCOR3, ADAMTS13, CUL4B, TMEM107, NEDD4L, PRRT1, PPT2, OSER1, SLK, TXNIP, MAZ, MTUS1, JHY, FMN1, TGFBRAP1, TSPAN4, POLR2L, FHL1, EFR3A, TNFSF13B, TMT1A,
PTGDR, MAP3K9, ASXL1, TMCC1, ABCD4, BIRC2, SYTL2, BIN2, VWCE, TSPAN15, NMT2, PNP, CCDC91, VASN, ULK1, SNX16, ITPR1, SLC17A9, SCMH1, HEXIM2, DHX40, FRAT2, TBC1D17, RBM17, AKT1S1,
LRCH3, RABGAP1L, LAPTM5, ACTN4, STOM, CCDC90B, TXNRD1, VAV3, RAP2A, NAPA, HHIPL2, PLD1, COQ5, SSTR5, METTL13, POLDIP3, PMAIP1, MSH5, CLIC1, CC2D2A, CLUL1, NT5C3A, TMPRSS13, CSDE1, TIMM23,
PI4K2A, GSTA4, IPCEF1, OAZ1, TJP2, C2CD4B, LARP4, FAM186A, UBE3C, KIT, MBNL3, NFATC4, CDK17, BANP, APC, ITGBL1, VGLL4, PPP1R15A, ASPH, YES1, ZC3H6, NADK2, LRP12, CCDC77, KLHDC7B,
KDM5A, MCUB, CCR2, B3GNT8, BTG1, FCMR, S100A8, PRORP, PPP2R3C, LIMS1, MLXIP, LIPK, SLC39A10, IKBKG, CNOT2, DAPP1, MAP3K7CL, OXR1, DUSP16, CRLS1, PLEKHA4, HMCN1, CARMIL2, PDE7A, PLPP3,
ANO10, ABHD5, ARID5B, PRKDC, MCM4, IL22RA2, PGK1, WRN, PURG, FRMD3, STAT1, ANK3, ITPRIP, PTPN6, FAABTP, TMTC4, SPHK2, RPL18, SACK1E, RAB8B, ZNF821, SH3BP4, MACROD1, EPB41L4B, JAK1,
RGS8, XPO7, TTI2, CNNM3, CMTR2, KDM3A, SPATA13, GPCPD1, GSG1, CNR2, FCGR2A, RAD52, FAM53B, HOXB3, E2F1, CARD6, CYTIP, VPS4A, MGAT1, MBOAT4, C4orf36, TAF10, KLHDC2, NEDD4, SMAD3,
SIRPA, HNRNPUL1, SMARCA2, JUNB, RFC1, POU2F1, IGFBP7, ZNF718, PLEK, LONRF1, WIPF1, CRLF2, PIK3CB, BRWD1, ELFN2, CCM2, HYLS1, CDC42EP4, SNRNP70, MPRIP, LRRC57, HAUS2, LPIN1, G6PD, TMEM130,
ERLEC1, ASB3, TPP1, CLEC7A, ZNF444, H1-10, MITF, VNN2, PSCA, HSF1, CCNE1, BOP1, CCND3, PTGER2, TOR1A, SCGB1C2, FYB2, CCDC170, TAGLN2, KRAS, CDC42SE2, ADRB1, NFATC3, PROK2, LY6K,
HSPA1B, TLE3, ABHD4, CFLAR, C12orf57, CALM2, PCIF1, OSM, ABTB1, SOX4, TRIL, KMT2A, SERINC3, POU5F1, DUS2, DDX28, UBE2D3, PTPRM, INSM2, SIK3, CANX, HCAR2, KLF2, SPATA9, RHOBTB3,
DUSP6, MAGI3, CELSR3, PSMA6, MANEA, UCP3, KANSL3, FER1L5, DUSP22, SBSPON, FAM111A, ARRDC3, APPL2, RSF1, PFDN4, ESD, AAMDC, SZRD1, NAB1, OTUB1, PDE1B, ZNG1B, C18orf63, TAX1BP1, ANXA2,
HHEX, RALBP1, LOC100996413, ASAH1, ZNG1A, SLC35C1, PDE8B, CLGN, RNF122, LYRM1, DCUN1D3, RCSD1, HOXA10, FBXO41, HPCAL1, RALGPS2, RNF26, ACBD5, COQ2, DRC12, MTF2, FAM131C, DRC8, PPME1, C2CD3,
MAT2B, ITPKC, COQ8B, PDE4B, TAF12, SPNS2, ZNF362, UNK, MET, EIF2AK1, PPP3R1, ZNF451, TOR2A, SIRT2, PARM1, NFKBIB, CELF2, HSP90B1, TBL2, DCTN1, TACO1, KIAA1586, CALCOCO2, PPP2R2D, MAP7,
H3-3B, HTR5A, AGTPBP1, SLC26A2, TPP2, KAT6A, EBPL, SOD2, TIPARP, SMC1B, RIBC2, SRSF6, NINJ1, CTNNAL1, NLRP1, SLC10A3, ARID3B, NAPB, CCL20, KRTAP4-12, TIGD2, NUP62, IL4I1, ATF5, YBX3,
GPR137B, RBM27, ST3GAL5, MXI1, SPOP, TRIM68, RBMS2, TRAFD1, PCNP, SPAAR, GNE, SCRN3, CIRSR, ZNF510, INTS5, CSNK1E, DENND6A, TNIP1, CYRIB, INPP5K, HES1, CLEC4OP, ABCA13, EIF2S2, PHF12,
ACP3, MC4R, ERO1A, TYW1, SBDS, PPIAL4C, HMGB1, RICTOR, LIN28A, RMC1, BAIAP3, ZNF766, CLXN, SMAD7, MED11, SEL1L3, CCDC33, RUNX1, RNF145, OR10AD1, CREB3L1, MTMR14, CD200R1, IGF2R, H4C11,
LMNA, SNX5, PTAFR, MGME1, ELOVL3, UBE2E1, CSF3R, ZAR1L, LAMTOR1, BRCA2, CISD2, ST3GAL3, VEZF1, DDX46, PLEKHB2, AKT2, CELF1, MANSC1, ATP5MG, ATP1A1, SECTM1, JMJD1C, KRT18, ALG10, NQO2,
FAM184A, C14orf93, RELA, PIK3CG, PNOC, KLF9, PJA2, CYTH1, TFAP2A, PAM16, TTC32, OTUD4, KLHL5, RSL24D1, DHRS9, PSMF1, SYTL4, CYP19A1, TRAF1, TACC1, USP7, TMEM140, DEPP1, ASNSD1, ASDURF,
CHD1, ARHGEF12, RASGEF1B, TRIM8, RAB22A, LYST, RMP64, TANGO6, TSC1, GFI1B, NDUFS6, MRPL36, LIN52, ALDH6A1, GPSM3, RNASE6, ANO6, TUBB4A, PLEKHF2, ZSWIM4, R3HDM4, CHRNA5, MPZ, AMBRA1, ATXN7L1

Factor: FOXC1 (forkhead box C1)
